Gene set: Familial Non-Medullary Thyroid Cancer
Species: Homo sapiens
Database: Harmonizome dataset DisGeNET Gene-Disease Associations
Link: https://www.disgenet.org/browser/0/1/0/C4733333
Set type: disease
Association: gene-disease associations curated from genetic association studies
Measurement: genetic association by data aggregation from genome-wide association and other genetic association studies

Genes (14):
- AIP (AHR interacting HSP90 co-chaperone)
- BRAF (B-Raf proto-oncogene, serine/threonine kinase)
- CCDC6 (coiled-coil domain containing 6)
- EPHB2 (EPH receptor B2)
- F9 (coagulation factor IX)
- HABP2 (hyaluronan binding protein 2)
- MAPK1 (mitogen-activated protein kinase 1)
- MEN1 (menin 1)
- MSH2 (mutS homolog 2)
- MSH6 (mutS homolog 6)
- NKX2-1 (NK2 homeobox 1)
- PTCH1 (patched 1)
- RET (ret proto-oncogene)
- TAS2R38 (taste 2 receptor member 38)
